RNA-DNA hybrid ribonuclease activity
Sus scrofa, Gene Ontology annotations

Catalysis of the endonucleolytic cleavage of RNA in RNA-DNA hybrids to 5'-phosphomonoesters.

Identifier: GO:0004523
Synonyms: calf thymus ribonuclease H activity; ribonuclease H activity; RNase H activity
Parent terms: is a RNA endonuclease activity producing 5'-phosphomonoesters, hydrolytic mechanism
Aspect: molecular function
Evidence codes: IBA biological aspect of ancestor; IEA electronic annotation

Genes annotated directly (3):
- FEN1 (flap structure-specific endonuclease 1): enables, IBA; IEA
- RNASEH1 (ribonuclease H1): enables, IEA; IBA
- RNASEH2A (ribonuclease H2 subunit A): enables, IEA; IBA

Genes annotated directly: enables, IEA (4):
- A0A5G2RLT5
- F8S321
- NYNRIN (NYN domain and retroviral integrase containing)
- A0A287A0G8
